Set: pkg
Species: Homo sapiens
Database: Harmonizome dataset GeneRIF Biological Term Annotations
Set type: biological term
Association: gene-biological term associations from literature-supported statements describing functions of genes
Measurement: association by literature curation

Genes (26):
- NOS3 (nitric oxide synthase 3)
- NPPC (natriuretic peptide C)
- NOS2 (nitric oxide synthase 2)
- TTN (titin)
- RAC1 (Rac family small GTPase 1)
- PIK3CG (phosphatidylinositol-4,5-bisphosphate 3-kinase catalytic subunit gamma)
- PPP1R12A (protein phosphatase 1 regulatory subunit 12A)
- TRPC3 (transient receptor potential cation channel subfamily C member 3)
- CTNNB1 (catenin beta 1)
- AR (androgen receptor)
- RAB11B (RAB11B, member RAS oncogene family)
- SLC6A4 (solute carrier family 6 member 4)
- KCNN4 (potassium calcium-activated channel subfamily N member 4)
- CAV1 (caveolin 1)
- PRKG2 (protein kinase cGMP-dependent 2)
- DRD1 (dopamine receptor D1)
- JUP (junction plakoglobin)
- IFNG (interferon gamma)
- WDR77 (WD repeat domain 77)
- EGFR (epidermal growth factor receptor)
- FOXO4 (forkhead box O4)
- TBXA2R (thromboxane A2 receptor)
- GJA1 (gap junction protein alpha 1)
- AQP3 (aquaporin 3 (Gill blood group))
- PRKG1 (protein kinase cGMP-dependent 1)
- PRKCA (protein kinase C alpha)
